Organism: Schizosaccharomyces pombe
Source: PomBase single-locus phenotype annotations

Genes whose perturbation gives this phenotype (1):
- yta4 (ATPase Msp1): yta4delta (deletion, microscopy) PMID:37590302

Phenotype: mitochondria present in increased numbers
A physical cellular phenotype observed in the vegetative growth phase of the life cycle in which a cell contains more mitochondria than normal.
Identifier: FYPO:0007194
Synonyms: extra mitochondria during vegetative growth; increased number of mitochondria during vegetative growth; mitochondria present in increased numbers during vegetative growth
Parent terms: is a abnormal subcellular component during vegetative growth
